# Childhood Onset Dystonias

Organism: Homo sapiens
Source: DisGeNET, all sources
Class: Disease or Syndrome

Score 0.3 or more (7):
TOR1A, KMT2B, THAP1, GLRA1, GNAL, ALDH5A1, PRKRA

Score 0.1 to 0.3 (1):
MECR

Score below 0.1, mostly text-mined (5):
- GCH1 (GTP cyclohydrolase 1)
- KMT2D (lysine methyltransferase 2D)
- MED20 (mediator complex subunit 20)
- VAC14 (VAC14 component of PIKFYVE complex)
- NDUFAF6 (NADH:ubiquinone oxidoreductase complex assembly factor 6)

UMLS: C0752202
